epidermal growth factor/neuregulin signaling pathway
Homo sapiens, Rat Genome Database Pathway Ontology annotations

Members of the EGF/neuregulin superfamily are important regulators of tissue development and repair. A characteristic feature is the presence of the EGF module, a 36-40 amino acid sequence with a disulfide-bonded three-loop structure necessary for receptor binding.

Identifier: PW:0000170
Parent terms: is a growth factor signaling pathway
Child terms with annotated genes: altered epidermal growth factor/neuregulin signaling pathway (4)
Evidence codes: EXP inferred from experiment; IEA electronic annotation; ISO sequence orthology; TAS traceable author statement

Genes annotated directly (30):
- ADAM10 (ADAM metallopeptidase domain 10): TAS PMID:15688065
- ADAM12 (ADAM metallopeptidase domain 12): TAS PMID:15688065
- ADAM17 (ADAM metallopeptidase domain 17): TAS PMID:15688065
- ADAM19 (ADAM metallopeptidase domain 19): TAS PMID:15688065
- ADAM9 (ADAM metallopeptidase domain 9): TAS PMID:15688065
- AREG (amphiregulin): EXP from PID; TAS PMID:15982853; IEA from KEGG; 1 more
- BTC (betacellulin): EXP from PID; TAS PMID:15982853; IEA from KEGG; 1 more
- CBL (Cbl proto-oncogene): TAS PMID:16829981; IEA from KEGG
- EGF (epidermal growth factor): EXP from PID; TAS PMID:15982853; IEA from KEGG; 1 more
- EGFR (epidermal growth factor receptor): EXP from PID; TAS PMID:15982853; IEA from KEGG; 2 more
- EPGN (epithelial mitogen): TAS PMID:15982853
- ERBB2 (erb-b2 receptor tyrosine kinase 2): EXP from PID; TAS PMID:15982853; IEA from KEGG
- ERBB3 (erb-b2 receptor tyrosine kinase 3): EXP from PID; TAS PMID:16829981; TAS PMID:18519747; 2 more
- ERBB4 (erb-b2 receptor tyrosine kinase 4): TAS PMID:18519747; IEA from KEGG
- EREG (epiregulin): EXP from PID; TAS PMID:15982853; IEA from KEGG
- GPER1 (G protein-coupled estrogen receptor 1): ISO PMID:20445128
- GRB2 (growth factor receptor bound protein 2): EXP from PID; TAS PMID:16829981; IEA from KEGG
- HBEGF (heparin binding EGF like growth factor): EXP from PID; TAS PMID:15982853; IEA from KEGG; 1 more
- NRG1 (neuregulin 1): TAS PMID:18519747; IEA from KEGG
- NRG2 (neuregulin 2): EXP from PID; TAS PMID:18519747; IEA from KEGG; 1 more
- NRG3 (neuregulin 3): EXP from PID; TAS PMID:18519747; IEA from KEGG
- NRG4 (neuregulin 4): EXP from PID; TAS PMID:18519747; IEA from KEGG
- PDK1 (pyruvate dehydrogenase kinase 1): ISO PMID:15007074
- PIK3R1 (phosphoinositide-3-kinase regulatory subunit 1): EXP from PID; TAS PMID:16829981; IEA from KEGG
- PRKCZ (protein kinase C zeta): ISO PMID:15007074
- PTPRJ (protein tyrosine phosphatase receptor type J): TAS PMID:16829981
- SHC1 (SHC adaptor protein 1): TAS PMID:16829981; IEA from KEGG
- SOS1 (SOS Ras/Rac guanine nucleotide exchange factor 1): EXP from PID; TAS PMID:16829981; IEA from KEGG; 1 more
- SOS2 (SOS Ras/Rho guanine nucleotide exchange factor 2): TAS PMID:16829981; IEA from KEGG
- TGFA (transforming growth factor alpha): EXP from PID; TAS PMID:15982853; IEA from KEGG

Genes annotated directly: EXP from PID; IEA from KEGG (15):
GAB1 HRAS MAPK1 MAPK3 NCK1 NCK2 NRAS PAK1 PIK3CA PIK3CB PIK3CD PIK3R2 PIK3R3 PLCG1 SRC

Genes annotated directly: EXP from PID (13):
GNAI1, GNAI3, GSN, HSP90AA1, PIP5K1C, PTPN1, PTPN11, PTPN6, RASA1, STAT1, STAT3, TLN1, WASL

Genes annotated directly: IEA from KEGG (52):
ABL1, ABL2, AKT1, AKT2, AKT3, ARAF, BAD, BRAF, CAMK2A, CAMK2B, CAMK2D, CAMK2G, CBLB, CBLC, CDKN1A, CDKN1B, CRK, CRKL, EIF4EBP1, ELK1, GSK3B, JUN, KRAS, MAP2K1, MAP2K2,
MAP2K4, MAP2K7, MAPK10, MAPK8, MAPK9, MTOR, MYC, PAK2, PAK3, PAK4, PAK5, PAK6, PIK3CG, PIK3R5, PLCG2, PRKCA, PRKCB, PRKCG, PTK2, RAF1, RPS6KB1, RPS6KB2, SHC2, SHC3, SHC4,
STAT5A, STAT5B
